Gene set: PMC6772115-JCB-120-18332-s003.xlsx-TP53-Unnamed 1 TP53
Species: Homo sapiens
Database: Enrichr library Rummagene transcription factors
Study: PMC6772115
Set type: gene sets mined from supplementary tables of open-access papers
Resource: https://rummagene.com/

Genes (106):
AATF, ACTB, ADD3, ADH5, AEN, AHCY, AHSA1, ALDH18A1, ALDH9A1, ALOX15, APEX1, ARPC1B, ASNS, BAX, BCAT1, BOK, BOP1, CCL18, CCL3, CCL3L1, CCL3L3, CCND1, CDC34, CDK4, CKS1B,
CLPP, CNN2, CNN3, DDX18, DDX39A, DSC3, E2F6, FBL, FKBP4, G6PD, GART, GNL3, GPD1L, GPI, HDAC9, HK2, HSF1, HSP90AA1, HSP90AA4P, HSPA8, HSPD1, HSPH1, ID3, IDH3G, IL27RA,
ITGB7, KLK1, LDHA, MRTO4, MTA1, MTMR11, NOS2, NPM1, NUDT5, PABPC4, PADI2, PAICS, PGM3, PHGDH, PLAUR, POLD1, POLD2, POLR2E, PRDX3, PRDX6, PRKAR2A, PSMD12, PSME3, RAB8A, RAD23A,
RBBP7, RFC3, RPN1, RPS6KA1, RRP1B, SCPEP1, SGK1, SHISA5, SLC19A1, SLC2A1, SLC66A3, SLC7A5, SOD2, SPHK1, STEAP3, STIP1, TAGLN2, TFDP1, TFDP3, TMEM97, TNFRSF9, TP53, TRAP1, UBC, UMPS,
UNG, USP14, VEGFB, XPO1, XRCC5, YBX1
